Organism: Homo sapiens
Source: ChEA3 tissue library, urinary
Content: genes co-expressed with the factor in samples of this tissue

Co-expressed genes (300):
PRKCH, ZNF805, ZNF543, ZNF460, ZNF507, RNF169, FBXO38, ZXDA, LCOR, RP11-812I20.2, CDCA4P1, U51561.1, TYRO3P, RP11-170L3.4, RBM12B, RP11-235P11.1, ELAPOR2, AC003989.4, ZNF407, BNIP2, RP11-263K4.1, BNIP3P40, ZNF180, KLHL11, AC007790.4,
HECA, USP31, ZNF45, ZNF75D, ZNF614, CRYZP1, ZNF790, DOCK9, BORCS5, RBM12, DENND11, EP300, MFAP3, AC003989.3, FRYL, ZNF107, SHLD2P2, ZNF799, LMTK2, DDI2, ZNF772, RP11-274B21.1, RP11-160A9.3, RAB11FIP1P1, PHACTR2,
ATF7IP, CYCSP40, RPL7AP10, AKAP11, RP11-403D15.1, ELK4, RNF34, CTB-78O21.1, TMEM181, ZNF223, MARCKSL1P1, ZNF41, GAPDHP61, HELZ, LYST, BMX, RP5-1042K10.12, ARFGEF3, AGO2, RP11-411G7.2, PARP4, MCM9, CDY4P, CTC-527H23.1, TASOR2,
TAF1D, TLR4, QRSL1P3, RP11-56B16.2, ZNF221, AC083875.2, TCP11L2, CEP192, ZNF607, ZNF81, ZNF525, NF1, FHIP2A, DCP2, CTD-2375G15.1, SPG11, DIDO1, POMK, RP11-155N3.4, PRR14L, RP11-177N22.2, CDK17, ZBED4, RP5-979D14.1, BIRC6,
CBL, PDSS1P1, RPL9P30, ZBED6, RP11-3K24.3, CENPUP2, TMEM154, AQR, LATS1, RP11-631M21.7, ZDHHC20, VCPIP1, AP004289.2, NRBF2P5, RP11-123C21.1, RPL18P10, RPS29P22, RP11-263C24.3, SSH2, ANGPT2, RP11-239C9.1, H2AZP6, ZNF551, DICER1, DCAF13P3,
SLC2A3P1, SP1, SF3A3P1, CEMIP2, RPS16P5, RP11-329J18.4, TNPO1P1, RP11-390P2.2, FOXK1, ZNF586, ZNF845, RP11-75A9.3, APAF1, HNRNPA3P11, MGA, NOD1, LIMD1, ENTPD7, GIT2, ZNF780A, FEM1B, DUSP16, RP11-477L16.2, TATDN2P2, SMG1P1,
PPP1R1AP1, ZSCAN29, USP34, VPS8, DGKH, ST3GAL5, PRDX3P1, RP3-355L5.3, RP11-454F8.2, EOGT, CTB-88F18.2, RP11-420A21.1, VPS13C, ZBTB37, RP11-667K14.8, ZNF808, RP4-620E11.4, ZMYM2, ZNF451, ZNF436, ZNF217, HEATR5B, MARK3P1, RP11-117N2.2, RP11-793H13.12,
SLC2A3P4, RP13-104F24.1, VWF, BNIP3P10, PCNX1, AC002400.1, CCNT1, KMT2D, RP11-277I20.2, ZNF600, RP11-271K11.5, RP11-176H8.1, ZNF573, VN1R83P, AGO4, CTC-287O8.1, URB2, RP3-525L6.2, RP3-425C14.6, ERI2, SMG1P3, POFUT3, AHR, TMC7, KHNYN,
ZBTB40, OMG, FBXL4, GALNT4, RP11-123N4.4, CDK12, PPP1R26P1, DGKZP1, TEP1, TNKS2, RP11-507K12.1, RC3H1, RP11-214K3.5, WDR7, TIMM9P1, KLF3P1, PTPRE, MRPL49P2, RLIM, ZNF800, ATP8B1, SLFN5, STXBP5, PAICSP6, ZFYVE9,
SLC38A2, ALMS1, ZCCHC2, ASCC3, RP11-56B16.1, SMG1P5, ZFYVE26, ZNF749, RBM15, HIVEP1, EXOC6, GJA1P1, NCOA3, CTC-470E21.1, RPL39P26, ZNF561, ZNF443, XPO4, SLC23A2, AP004290.1, FBXW4P1, GAPDHP42, ZNF254, ZNF816, ZNF264,
CEP350, RP11-71C5.2, TPM3P1, SFR1P1, ZFP30, CTD-2192J16.20, RP11-627K11.3, BRWD3, DDX18P1, RTL10, RBAK, ZNF28, TET2, AC093698.1, LLNLF-18A12.1, XXBAC-B476C20.11, RP11-571F15.2, TET3, SMCHD1, DDX18P5, GCNT7, PARP8, INPP4A, PANK3, RP11-108A14.2,
ZNF440, NDUFS5P1, PGAP1, DDX11L16, NPM1P26, ZZEF1, ZNF699, MCTP1, CNOT6L, RP11-705C15.2, DHX8, CTD-2666L21.2, PSD3, SNX14, CTD-2017C7.3, RP11-82O19.2, SYDE2, ADAM10, RETREG3, SPTLC2, ZNF544, RP11-332O19.2, GCN1, ETV3, HSPE1P28

Transcription factor: ZNF792 (zinc finger protein 792)
